Organism: Homo sapiens
Source: Gene Ontology annotations
Aspect: cellular component
Evidence codes: IEA electronic annotation; TAS traceable author statement

Genes annotated directly (1):
- COL17A1: part of, TAS PMID:21421911; IEA

GO term: collagen type XVII trimer
A collagen homotrimer of alpha1(XVII) chains; type XVII collagen triple helices span the plasma membrane and associate with hemidesmosomes and the basal lamina where they bind laminin.
Identifier: GO:0030937
Parent terms: is a transmembrane collagen trimer; is a protein complex involved in cell-matrix adhesion
